Disease: Kufor-Rakeb syndrome
Species: Caenorhabditis elegans
Database: Alliance of Genome Resources disease annotations
Description: An early-onset Parkinson's disease that is characterized by supranuclear gaze palsy, spasticity, and dementia and has material basis in homozygous or compound heterozygous mutation in the ATP13A2 gene, which encodes a lysosomal type 5 ATPase, on chromosome 1p36.
Identifier: DOID:0060556
Synonyms: autosomal recessive Parkinson's disease 9, juvenile-onset; autosomal recessive Parkinson disease 9; autosomal recessive Parkinson disease 9, juvenile onset; KRPPD; KRS; pallidopyramidal degeneration with supranuclear upgaze paresis and dementia
Parent terms: is a autosomal recessive disease; is a early-onset Parkinson's disease; is a syndrome
Evidence codes: IEA electronic annotation

Associated genes (3):
- catp-5 (Cation-transporting ATPase;Cation-transporting ATPase catp-5): implicated via orthology, IEA based on YPK9 (Sce), anne (Dme)
- catp-6 (Cation-transporting ATPase 13A3;Cation-transporting P-type ATPase N-terminal domain-containing protein;putative cation-transporting ATPase catp-6): implicated via orthology, IEA based on YPK9 (Sce), anne (Dme)
- catp-7 (Cation-transporting ATPase): implicated via orthology, IEA based on YPK9 (Sce), anne (Dme)
